Organism: Schizosaccharomyces pombe
Source: PomBase single-locus phenotype annotations

Genes whose perturbation gives this phenotype (5):
- adn2 (transcription factor): adn2delta (deletion, microscopy) PMID:23697806
- ckb1 (CK2 family regulatory subunit Ckb1): ckb1delta (deletion, microscopy) PMID:23697806
- ekc1 (protein phosphatase regulatory subunit Ekc1): ekc1delta (deletion, microscopy) PMID:23697806
- och1 (Golgi alpha-1,6-mannosyltransferase Och1): och1delta (deletion, microscopy) PMID:23697806
- trm112 (methyltransferase complex regulatory subunit Trm112): trm112delta (deletion, microscopy) PMID:23697806

Further genes annotated to more specific terms (49):
sog2, pep3, mnn9, pob1, atm1, rpl2501, met7, arg82, rot1, not1, ypt5, krp1, cka1, kcs1, cwg2, rpn9, tnr3, pmo25, ggt1, SPOM_SPAC806.06C, sec59, tti2, pab1, mcp60, urh2,
mdm34, knh1, dys1, pdi1, SPOM_SPAC4H3.09, rpe1, pop8, mob2, shk1, mtm1, fol1, ghs2, mor2, nak1, pss1, fol2, ucp7, psu1, sen2, mmf1, hsp10, orb6, bgs3, smi1

Phenotype: normal volume spheroid vegetative cell
A cell morphology phenotype observed in the vegetative growth phase of the life cycle in which a cell is shaped in the form of a spheroid, and has a normal volume.
Identifier: FYPO:0000946
Synonyms: normal volume rounded vegetative cell; normal volume spheroid cell during vegetative growth
Parent terms: is a spheroid vegetative cell; is a normal volume vegetative cell; is a vegetative cell, abnormal cell shape, normal cell size
Child terms with annotated genes: inviable normal volume spheroid vegetative cell (48); viable normal volume spheroid vegetative cell (1); normal volume septated spheroid vegetative cell (1); normal volume aseptate spheroid vegetative cell (1)
